# stalled ribosome sensor activity

Organism: Xenopus tropicalis
Source: Gene Ontology annotations
Aspect: molecular function
Evidence codes: IBA biological aspect of ancestor

A molecule that recognizes stalled ribosomes and initiates a signaling response.

Genes annotated directly (1):
- pelo (pelota homolog): enables, IBA

Identifier: GO:0170011
Parent terms: is a molecular sensor activity
